arachidonate 15-lipoxygenase activity (GO:0050473)
Homo sapiens, miEAA, GO Annotations indirect mature

microRNAs (29):
hsa-miR-1293, hsa-miR-139-3p, hsa-miR-1827, hsa-miR-185-5p, hsa-miR-195-5p, hsa-miR-203a-3p, hsa-miR-219b-3p, hsa-miR-302f, hsa-miR-363-5p, hsa-miR-4432, hsa-miR-4483, hsa-miR-451b, hsa-miR-4696, hsa-miR-4722-5p, hsa-miR-4768-3p, hsa-miR-6501-3p, hsa-miR-6512-3p, hsa-miR-665, hsa-miR-6720-5p, hsa-miR-6742-3p, hsa-miR-6745, hsa-miR-6756-5p, hsa-miR-6766-5p, hsa-miR-6776-5p, hsa-miR-6808-5p,
hsa-miR-6840-3p, hsa-miR-6849-3p, hsa-miR-6893-5p, hsa-miR-940
